# mesothoracic neuron

Organism: Drosophila melanogaster
Source: FlyBase phenotype annotations (phenotypic class, or the anatomical structure affected)

Any neuron (FBbt:00005106) that has its soma located in some mesothoracic segment (FBbt:00000018).

Genes whose perturbation gives this phenotype (1):
- lush (lush): lush<1> PMID:15664171

Further genes annotated to more specific terms (6):
- Poxn (Pox neuro)
- hiw (highwire)
- CCKLR-17D3 (Cholecystokinin-like receptor at 17D3)
- Svip (small VCP interacting protein)
- ben (bendless)
- CCKLR-17D1 (Cholecystokinin-like receptor at 17D1)

Identifier: FBbt:00001985
Synonyms: thoracic T2 neuron
Parent terms: is a thoracic neuron
Child terms with annotated genes: mesothoracic les3 neuron (1); mesothoracic v'es3 neuron (1); mesothoracic leg muscle motor neuron (3); mesothoracic extracoxal trochanter depressor muscle motor neuron (3); larval Goro neuron (2)
